Organism: Rattus norvegicus
Source: miRDB v6.0
Method: targets predicted by MirTarget, scored from 50 to 100; a score above 80 is most likely real

Predicted targets, score 80 to 90 (201):
Mmd Myh11 Irf4 Lrrc40 Camk2d Becn1 Sack1f Syngr3 9330159F19Rikl Cdc37l1 Coq3 Asb3 Tenm3 Gabarapl2 Fbxo42 Prickle1 Lpar3 Terb2 Ccdc43 Foxd1 Tbl1xr1 Nkx2-2 Haus4 Exo5 Wipf1
Sec61a2 Abl1 B3gnt5 Ube2i Ntng1 Ubn1 Slc38a2 Dpy19l4 Snai1 Pcgf5 Dsc2 Mex3b Marchf6 Itga6 Lrrc8d Zcchc24 Calcr Smc5 Cbfb Per2 Fign Cars1 Lin28a Rbm25 Man1a2
Ddit4 Meox2 Lipi P2ry10b Kdm3a Vip Dennd10 Ndel1 Prl7a4 Usp45 Lrfn2 Cyp2a2 Me1 Apaf1 Ppp4r4 Unc5c Cul2 Kxd1 Neurod1 Snx10 Dll4 Atosa Elmod2 Kctd8 Cyria
Foxb1 Fam110b Pdcd10 Sos1 Cables1 Ptp4a1 Gria2 Slc35d3 Snx18 Fst Gja1 Mrpl36 Zup1 Necap1 Irx4 Rps6ka2 Tasp1 Gfpt2 Ednra Pank3 Crhbp Atp6v1c1 Asah1 Hells Nap1l5
B4galt6 Lrrc17 Mtdh Gnpda2 Nedd4 Mab21l1 Ebf2 Adamts9 Itfg1 Cnot9 Galnt2 Cmah Scn8a Lefty1 Gucy2c Siah2 Tmem175 Phtf2 Cfap68 Zfp608 Cyb561 Ddx19b Zfp709l1 Ube2j1 Smad1
Tdg Ypel5 Idh1 Tmem200a Bmp5 Nhlh2 Tfdp1 Zbtb39 Tmed2 Omg Rab33b Ppp1r12a Fkbp3 Ppp3cb Zdhhc21 Atp2b2 Dpy19l1 Ccnk Atp2a2 Fam43a Niban3 Arl13b Aff4 Nedd4l Mims2
Usp47 Garre1 Gpm6b Tmeff1 Gnai1 Irs1 Kcnj6 Reep3 Plpp6 Scara5 Chst1 Dock7 Nus1 Rab4b Rab38 Gtf2h4 Ppp3ca Atp6v0d1 Bcl2l11 Etaa1 Nt5e Cblb Capza1 Epb41l3 Nefl
Mboat1 Josd1 Maml1 Lrrc61 Septin8 Lrrc28 Ksr1 P4ha2 Meig1 Macroh2a1 Scn9a Impact Rad23b Slc35c1 Arf4 Wdr82 Nfatc3 Nav3 Abcg5 Arhgef3 Rab15 Ppfia2 Dolpp1 Rai14 Vkorc1l1
Stag2

Predicted targets, score 90 to 100 (137):
Twf1 Gabrb1 Tnrc6a Ppp1r18 Rfx7 Cth Pcdh17 Extl2 Snapin Eed Scn1a Actc1 Stox2 C9orf72 Exoc6 Osbpl8 Btnl7 Ythdf3 Sema6b Sgcb Xkr4 Rfx6 Azin1 Rab32 Katnbl1
Samd4a Six4 Mitd1 Yaf2 Cep41 Slc35f1 Ddah1 Trpm7 Galnt3 Rapgef2 Scn3a Spast Ap3s1 Mcf2l Snx33 Setd5 Pip4k2a Gnai2 Il21r R3hdm1 Tbc1d10b Plch1 Mier3 Slc7a10 Snx16
Pnkd Plppr4 Mbnl3 Ccnjl Oxr1 Celsr3 Mfsd6 Bnc1 Runx2 Dnmt3a Eml4 Elavl2 Calu Afap1l2 Polr3e Abcd2 Pde7a Klhl20 Scn2a Pik3cd Capn5 Ptpn13 Btnl5 Brd1 Grm3
Socs1 Stim2 Stk39 Myo9b Pawr Rarg Capn7 Tmem181 Pgm1 Ppid Fam117b Chka Ccne2 Srsf7 Nsg1 Polr3g Nfat5 Adra2a Ptgfrn Rasd1 Rgs8 Klf10 Gabra5 Spen Sox9
Ascc3 Erlin1 Arid4a Ppp3r1 Pptc7 Ankrd17 Ccnt2 Prdm1 Desi2 Mtx1 Gldc Slc15a2 Slc12a6 Cpsf6 Adam19 Rrad Aida Rhebl1 Chd1 Cyp24a1 Stk10 Rimbp2 Foxg1 Gli2 Glcci1
Lhx8 Rundc3b Pfn2 Mttp Actr1a Ano4 Skp2 Ankhd1 Tnrc6b Gatm Col13a1 Bnip3l

Transcript models since retired from RefSeq, score 80 or more (2):
- NM_001106635
- NM_001106384

microRNA: rno-miR-384-5p
